Organism: Candida albicans SC5314
Source: Gene Ontology annotations
Aspect: biological process
Evidence codes: IBA biological aspect of ancestor

Genes annotated directly (2):
- CAALFM_C405970WA (uncharacterized protein): involved in, IBA
- KEL1 (Kel1p): involved in, IBA

Further genes annotated to more specific terms (4):
TPK2, SRV2, GPA2, CYR1

GO term: glucose mediated signaling pathway
The process in which a change in the level of mono- and disaccharide glucose trigger the expression of genes controlling metabolic and developmental processes.
Identifier: GO:0010255
Synonyms: glucose mediated signalling
Parent terms: is a hexose mediated signaling; part of cellular response to glucose stimulus
Child terms with annotated genes: adenylate cyclase-activating glucose-activated G protein-coupled receptor signaling pathway (4)
